# CTCF BE2C HG19

Organism: Homo sapiens
Source: ChEA3, ENCODE ChIP-seq library
Content: genes bound by the factor in one ENCODE ChIP-seq experiment

Putative targets (1965):
EPHA5, DDX52, SORCS2, STARD10, DPYSL3, PCDHB5, PCDHGA1, MAP6D1, ACTL8, BOLL, MTHFD1L, APOBEC3F, NBPF10, TRIM37, PARM1, GALNT11, ATP6V0D1, RAB21, TOMM6, EI24, ZNF701, ZC3H7A, SCARNA2, SF3A3, DDX6,
DEFB123, RNF217-AS1, MIS18BP1, ABHD8, ANAPC2, SECISBP2L, PCDHGA2, DNMT3A, MAPK8IP3, FXR2, DGAT1, MED4, SPG11, CDC37L1, EEA1, SYS1-DBNDD2, EARS2, GEMIN4, TK1, FANCI, RARS1, GTF2I, RIF1, IZUMO4, CHRNA7,
TMEM106A, CASP3, SNAPC5, PIGH, TREX1, MAP4K5, ROR1, ANTXR1, EXT2, C2CD3, MAP3K20, RNU4ATAC, ADCK5, KCNV1, NOL11, MAT2B, NDUFB3, EMC9, BLM, GDE1, TPST1, KIZ, GAPVD1, KCTD6, DET1,
OXTR, OXR1, CD274, CALHM5, LMO1, ZBTB39, MYH7B, DUSP11, AGAP2, PMPCB, PLPPR4, ANXA2P2, ZNF785, RUFY4, NTHL1, HS1BP3, CETN4P, PTPRE, PAK6, H2AC25, WSCD2, MIR152, GDPD1, CLDN1, PDZD9,
SGPL1, RNF39, N4BP1, MAPK14, RAPGEF6, INSRR, PLPP3, BTBD1, FLRT3, PRKAB1, SLC25A51, CXADR, UBFD1, COPZ1, KIFAP3, SDHAP3, PRAME, RPL36A-HNRNPH2, IGBP1, KLHL3, UBE3D, DYNC1I1, MLNR, TRO, C1R,
RNF216P1, GRIK4, GTPBP10, FUCA1, POMT2, CT45A1, SCN2A, IFFO1, SLC25A44, ASF1A, AGAP2-AS1, UBTD2, UBE2Q2P1, MRFAP1L1, VPS4A, FAM50B, SCNN1G, MYO18A, CDC42SE1, PCM1, GATA4, RNF43, NRTN, TRIM14, UNC5CL,
TSC22D3, FBXL9P, CHAC2, CDK20, PRICKLE2, VTI1A, MRPL38, MB21D2, COX7B, CLPB, NUDT17, ZNF416, VCF2, TIPRL, BAK1, RAD51D, TRIOBP, SLAIN2, KLHL27, DSTYK, RAB6A, ZNF786, SEMA3C, STAG1, SAT1,
ZSCAN12, SGCE, PRKAA1, SNX19, ATF7IP, DEF8, KCTD12, IKBIP, MLLT11, ST6GALNAC2, CFL1P1, RAD54B, UBR2, SLCO4C1, CCDC142, TNFRSF19, ARMCX5-GPRASP2, IRF9, SARAF, TLR10, FRMD6-AS1, TMCO6, POLR2D, PAIP2, PPM1F,
EHD3, SNX13, BECN1, RNLS, SUGT1P3, AQP10, NDUFV1, NPY1R, NLRX1, DENND4B, NOB1, INO80D, BBS10, XPNPEP3, TIMCC, RWDD3, CYB5R4, ZFAND4, PKN3, ODAD3, FRS3, SRF, F5, SGF29, EP400,
BAG1, ETFDH, TP53BP2, ATP5ME, GLIPR1L1, GALNT14, ACBD6, DDX18, PCDHB2, MORF4L2, ANP32A-IT1, AP2A2, SLC35B2, ARPC1A, TBC1D2, MINDY2, ACKR3, OTUD3, GCLM, ZNF417, UBAC1, MRPL17, ABLIM3, POU5F2, PHKG1,
UBOX5, GYG1, MAT2A, FYTTD1, GTSE1, CASD1, CPSF1, SCG2, SIKE1, PPP1R7, EXD3, CCBE1, GPR37L1, TUBB2A, PANK2, DGKD, TYW5, MAPKBP1, HYCC1, RPS20, RPL39L, VIRMA, HNRNPU, MIR130A, EHD1,
SLITRK6, PCGEM1, LINC00254, HCN3, MIR155, EP300, GOT2, LAPTM4A, RRS1, CUL5, GAMT, AGO1, PYROXD1, EFHD1, NDUFAF4, SNAPIN, NIP7, TBC1D25, UBE2L6, TYSND1, OPA1, INKA2, NBEA, FAM171A2, ZDHHC1,
SPRYD7, SLC35A1, ABCA17P, GSS, EDEM2, MIR1281, RGS9, GTF2H2C, PSMG4, MARCHF3, RBM12, PRCD, YTHDF2, SCAF11, BRF2, GPSM2, SMARCC2, AGBL3, FAM8A1, SH3RF1, GPCPD1, L2HGDH, H4C5, STIP1, BPGM,
LRRC36, TTPAL, SYNM, DHRS7, FAM225B, DDOST, SPTB, ERP29, ADAMTS17, AMFR, TDRD5, TNIP2, GPKOW, PIGO, ELOVL2, ZNF611, ZNF568, NEFL, JADE1, KIF9-AS1, TIMM8B, TBPL1, CNNM4, DPH7, BAMBI,
PTGER1, NAA20, THYN1, SRSF8, PCDHGC3, STAMBPL1, TSPAN17, CATSPER4, TMEM175, CASTOR3P, CNNM3, MRPS2, MIR636, RNF150, CBLL1, WRNIP1, FAM234B, PPP1R14A, RND1, RBM19, TACR1, SAMD10, MOB3A, SLC30A4, EIF4E2,
IRAK2, KIF18B, SNRPE, NDUFA6, PSMC3IP, TRAPPC11, USPL1, TSFM, NDRG1, MIEN1, ECSIT, RELT, AANAT, ALKBH5, GRK4, IER2, RFESD, CPE, CDKN2A, ATN1, NEK5, DUSP12, KHK, COX15, RSBN1L,
DOC2GP, MAP1A, WFDC10A, ABCB7, ELAPOR2, GRM1, MIR2277, GOSR1, MORN4, RPL26L1, ATP6V1G2, HILPDA, VPS13C, SPATA20, DUSP4, ITPK1, PLSCR3, RHOT1, GFM1, TRAPPC6B, ZNRF2, SWAP70, SLC37A1, MIR1538, USP51,
NMT2, CAB39, MAP2K7, HDDC3, B4GALT3, SNHG4, LPIN3, ZNF691, UBR7, HIC1, NOC3L, H4C4, SLC13A5, LUC7L2, CX3CL1, SSR3, FRMD4B, PGAM1, ZNF256, SAAL1, LEO1, COG2, TTC13, ITM2C, HMSD,
LPAR3, ATM, CGB1, SNX7, PLPPR5, SNORD115-47, R3HCC1, ZNF75D, SEPTIN7P2, GUK1, HMGB3P1, TMBIM6, RPL38, LPAR1, RPS3A, SCAMP1, TRAPPC5, NUDT3, ATXN3, MEAF6, PCDHA10, RBBP6, VEZT, TFAP4, KNL1,
COG3, PPAT, TWSG1, TMED8, ADAMTS1, CA13, DNAJC11, SPATS2L, HPS6, SYBU, SLC11A2, FTSJ3, ZNF490, SNORD100, RPL36, MACC1, RPL10A, ZNF559-ZNF177, GUSBP1, HSD3B7, THUMPD1, ANKRD13D, TMEM18, VSTM2A, CCDC144BP,
MRPL12, ALG13, SMARCD1, UBXN2B, DBNDD1, MIR3939, VPS13A, CNPY1, QSER1, RALGAPA1, PCDHGB2, SLC22A17, DPP6, MT1DP, TFIP11, SMUG1, HMGCLL1, DCTN1, IFI6, NKIRAS1, CLOCK, FXN, SLC50A1, CYP7B1, SAE1,
GAL3ST4, DECR2, USP15, NSMCE4A, AJUBA, PRDM1, WIF1, ZNF419, COQ10A, POLH, SLC6A15, DCC, CASP7, UTP6, LINC00240, MRPL39, ANAPC7, HACD1, HOXC10, PXYLP1, SOCS2, NXPH1, TLR6, ZNF280C, PIP4P2,
CEP120, NADK2, MFSD11, MAST1, RPGR, CD24, TMEM255B, CYP4V2, MYCN, RASGEF1C, ANKRD10, FHIP2A, CCDC144A, PCTP, BIRC3, COPS4, PHLDA1, RAB3IP, ATAD1, RNF214, ZNF548, C1QL4, NUCB1, SNAR-G1, NAT10,
CDK11B, PRPSAP1, NDUFB10, KRTCAP2, SUFU, SNORD32A, ABI1, LAMC2, PEG10, TADA1, TMCO1, NOP14, BRAP, TBC1D14, SNORD50B, KLHDC9, CES3, KAT5, TBX6, ZNF221, VPS36, ARMC5, PRPF6, ZFC3H1, ZNF593,
TLX1, CCNT1, ZNF138, PARP3, NIPAL3, TMEM131L, CRACR2A, RABGGTA, VPS13D, CISD3, THOC5, SHOC2, SMCP, JAKMIP2, PELI1, BCRP2, H6PD, CLU, NOXA1, MREG, RNF144A, ZNF425, KCNF1, FADS1, ALPL,
OLFM3, THAP8, SNORA17A, PABPC4, NUP43, ABCA3, FAM163A, CCDC59, USP2, HOXD10, ZNF140, MTCH2, ODAD1, PRR23C, ARL2, IPO9, C2CD5, GSTA4, GYS1, APBA3, TNR, BNIP1, CFAP251, PRDX5, DHX8,
TPPP3, SACK1D, GATA6, RGS20, ACAT1, OTUD7B, STAM2, ZNF578, CTSO, MAP3K5, ANKRD20A11P, HSPA2, ISG15, DNM1, GHITM, PUS7L, ALKBH2, EIF4EBP3, ESS2, TMEM219, TEN1-CDK3, OSBPL7, BIRC2, LRRC58, CCPG1,
RBM4, SUMF2, SHC4, PDRG1, NRG2, CCDC90B, GIN1, DLC1, RPS28, ARMCX5, HIBCH, GEM, ECE2, SNAI2, FASN, MRPL58, SULF2, ZNF649, NPY2R, RBM26-AS1, TMEM68, FAM66C, MELTF-AS1, ZNF341, RPL11,
RAB12, ANKRD18DP, ATP10D, MRPS33, CSTF3, HNRNPUL1, DCTPP1, SKIC3, SPRYD4, GIT2, CDK11A, ZNF767P, TMEM205, OCIAD2, EEF1A2, LSM11, EDN1, DOCK6, FBXO4, PRKCG, EHD4, DIAPH1, TSNAXIP1, STYK1, XKR5,
IFT46, PLXNB3, KIF20B, CAPN1, SEMA3E, ZNHIT1, CLUL1, TIRAP, EIF1B-AS1, FGFR1, GGACT, ALAD, ZNF781, SFI1, PARP1, ACTR3C, H3C2, PIH1D1, MGAT4C, HOOK2, RNF141, RIMS1, MICAL3, COG8, NDUFA7,
PRSS30P, WDR5B, RPP40, NEDD4, TBX21, RBM45, ANKRD46, FAM3C, RFK, DMAC2, TOM1, GAS2, MTERF1, SPATA2L, RNF216, LAMC3, RADIL, DUSP18, POLR3B, ANKRD31, ACYP1, TOMM7, SRRM3, ZBTB45, TMED1,
PCDHGA12, METTL2A, TMED3, FRMD5, PIGF, SLC25A48, CEBPB, KAT6B, RPL15, MEST, COL23A1, TRIM59, NFKB2, BOLA3-DT, POLR2J3, SCO2, EXOG, TIGD4, GNAI1, PAICS, PARL, ABCE1, ANXA5, CLUHP3, CATSPERD,
ADD2, NUDCD3, GPR160, APP, SEC62, MEMO1, DTWD1, DAPK3, UNC79, IQGAP2, PCGF5, GNPDA2, AP5M1, LAMC1, PSMD8, TCTN3, EIF2D, AAMP, COIL, MAN2A2, HAUS6, SNAI1, OAZ1, AAAS, GDF15,
MAP2, PIGB, NOP10, NCOA3, RGPD8, PCNX1, DNMBP, SH3BGRL3, LXN, OS9, PDGFD, YLPM1, GBA1, GABPB2, SRP9, SCARA5, BTD, CARD8-AS1, CSDE1, GUCY1B1, FXR1, VPS18, PPP2CB, PELI2, KCTD8,
TMBIM1, GTPBP8, DAGLA, CATSPERG, PCDHB7, OMA1, HSD17B11, CIB2, ACAD10, GAA, FBLN1, PLEKHA8P1, MAML2, AFF1, CABP1, NDUFB11, PCSK5, ENOX1, GNPTAB, LAMB2, UBXN4, ZCCHC9, XYLB, EIF1B, INSYN2B,
TRIP4, SH3GLB1, ZNF212, PCDHB8, HPD, ZNF843, PCCB, CLXN, SYS1, STAG3L4, LIN7B, TPGS2, ZFP36L1, IGF1R, POP1, ZNF883, KAT2B, B3GALT4, HCG25, PSMD3, TEN1, DENND1B, TSLIG3C, EIF5B, SRSF4,
TGS1, PLCD4, HYCC2, TTLL4, PAFAH2, CAMK2D, FCHO2, RHOJ, NEFM, ZNF772, UBA6-DT, UTP25, MKNK1, SNAR-G2, PCP4, PLEKHJ1, ERLIN2, TLE3, CPEB3, IGFBP5, TOR2A, SPEF1, KDM3B, FNTB, SSBP1,
COMMD6, MRPS30, SCGB2A2, SIRT4, PTPRU, ZNF555, PIN1, RIDA, SGTA, KIFBP, RALGAPB, NCAPG2, CITED2, TUBG1, FITM2, NFS1, DTWD2, PSMD9, TAF13, MILIP, FYN, TSC2, SNRPD1, RHOT2, SLC25A5-AS1,
GPAT4, TMEM105, TPH2, PEX12, TOMM20L, B3GALNT2, ASAH1, PTPN9, TAF12, PCDHB14, ACOT13, FAM66B, FBXW5, C1QBP, SLC25A4, TMEM170A, CAMLG, IFT38, GOLPH3L, BOLA3, WIPF2, CXCL2, CASP10, PRODH, TGFB2,
RHCG, BTC, CAMK4, POU2F1, NTRK2, ZNF585A, PFDN4, DOP1A, ZC3H13, RP9P, LMBRD1, IRAK4, MIR4322, ECI1, DDX47, MAN2C1, SRGAP3, BAZ1B, ZNF398, PTPRK, CDC73, ATP5MK, ALCAM, TLL2, ABCA2,
SV2B, RPL26, CACNG7, KIAA1191, ZC3HAV1, FAF1, ZNF205-AS1, EXOC5, PALM3, KIF5A, RPL23AP82, NCBP2, RWDD4, GPR3, MYSM1, CNIH1, ROBO1, RCAN2, SPOCD1, CRLF3, CLTB, ESPL1, CCZ1B, CFAP58, SRSF9,
NME1-NME2, GALNT18, RSPH3, OLFML3, TMEM192, MYO1B, ZCCHC4, MLF2, PDSS2, MIR4521, LAMTOR1, SYNRG, SCN9A, HSPA4L, TRIB1, DAB2, PRRC2C, PCDHB18P, WDR70, SEMA6A, SCAP, RPP14, MASTL, GSTZ1, LIN9,
MGAT2, COG6, GLIPR1L2, THOC2, METTL5, PLRG1, SSNA1, ZC3H10, IER3, RNF146, TUBBP5, GPATCH2, PRPF18, DCLRE1B, ZBTB33, PKHD1, ROM1, ZNF3, MIR4643, ANKIB1, MDM2, FLNB, ARB2A, MATR3, SRXN1,
ZNF620, ALG10, HOMER3, POFUT3, MATK, KIF21A, NTAN1, UNC5C, BIK, CAB39L, PCDHA4, HEBP2, MND1, SERPINI1, CNOT7, SNORD111B, DAPK1, TRAF6, LIMK2, SNU13, FIBP, GATAD1, CHD9, ADAMTS9, GAB1,
HIF1AN, GGNBP1, ENTPD4, PXN, DENR, CILK1, UQCRQ, ASNSD1, PCDHA2, CD8A, F2R, SREK1IP1, FDX1, EPDR1, ITGA1, UBA6, GTPBP4, ALG5, POLR2H, NMUR1, JAK2, CHGB, SEPTIN12, STEAP1B, SH3GL1,
ZNF544, MAU2, TIAM1, EMP2, RBM48, CLCF1, ACTR6, MMAA, MED28, TM7SF3, GALT, NRIP2, NMB, COL6A4P1, AHCY, FRY, ZNF462, CYRIB, CCDC63, KCNK5, PIGC, ZNF554, TMEM128, TRAM1, KIAA1328,
SLC29A3, HAX1, RNF7, PRDM4, POLDIP3, ANO3, VDR, PKNOX2, CPNE3, CALB2, EIF2S1, PMS2P3, HECW2, ROR2, AHCYL1, CDK5RAP3, CADM2, SGSM3, NAE1, PAH, TIGD7, BLOC1S4, PCSK1, FUZ, PCDHB6,
ARL2-SNX15, SLC25A37, MOB3B, LENG1, CENPA, NDC1, FBXO7, PSMD11, TAB1, KCNT1, ZNF83, COCH, AOX1, FBXO43, PDE4A, RMDN1, RHOBTB3, MED23, NLE1, USP21, SLC35G2, NELFA, BICDL3P, ATXN7L1, ITGA10,
SETD1A, WDFY3-AS2, GGT7, HLCS, SGK1, AQR, COMMD2, ZNF502, TLCD5, POLR2J, PCDHB10, AXIN1, CEBPA, MIPEP, ADCYAP1, BACE1, COMTD1, ITPR2, MIR100HG, GUCY2EP, SLC14A2, MARCHF7, LMTK2, CAMTA2, PPP6C,
SNHG7, TDRKH, ABCB10, FABP5, ZNF670, STOX2, ANGPT2, SPEF2, CREB3L4, ASNS, MB, PRR23B, HYOU1, CAPNS1, VTI1B, SPECC1, PAXBP1, ATAD2B, TMEM44, HTR7, HADHB, HEXIM2, DNLZ, TNFRSF21, ASB8,
CERCAM, PAK1, RETREG2, PCDHB11, RBM15B, MPI, APOO, CD80, ALDH7A1, RPL5, SPOCK1, BMP1, MRM1, INSM2, MTMR6, LRRC59, TONSL, ZNF594, LRRC71, PEX1, GUSBP4, ERICH6, SLC37A4, MIR4697, ADRM1,
RPS3, RPL7L1, LRIF1, MIR4304, SLC19A2, RSAD1, SORL1, GRIA4, AXDND1, ZNF34, REEP5, GPR156, PCDHGA9, KIF27, KCTD19, SRSF3, DGAT2, GJC3, MED12L, PIPOX, AKAP12, ODAD4, U2AF1, PRPF40B, NDST3,
SNX17, GMFB, MIR4655, GINS4, SEMA5B, ASB6, RBM10, CRYBB2P1, DPY19L1, PKD2L2, FRA10AC1, MRPS12, RSL24D1, B4GALNT1, NFKBIL1, CRKL, LCN10, ANKRD52, CBS, UBE2O, NHLRC1, LRRTM4, AKAP1, POLR2J4, SNORD50A,
RPRM, FAF2, HADHA, IL1RAP, YME1L1, FNIP1, ABR, ZNF765, PMEPA1, CPNE4, GTF2H2C_2, MIR3196, CGB2, FAM66D, GALK1, STAG2, SNAR-H, ADSS2, KRI1, HNRNPK, SEPTIN2, RPS4X, MCM3AP-AS1, TPD52L1, DYNC2H1,
ATXN1, WDR41, RNF215, ACTL10, CASP2, PSMD6, ARHGAP40, ADAM17, ZC3H7B, CDK17, MICAL1, HSPA13, ZNF282, AQP3, MBTPS2, PRSS48, BATF2, AP4E1, EXTL3, SNX18, POLM, STOML1, METTL6, NR2C1, FBXL8,
SELENOT, SCAI, DHFR, ABCC10, SAMD8, EID2B, DRC2, PIP5K1C, RBM17, PCDHB17P, ATG16L1, DIRC3, ZBBX, HDAC2, MACROH2A2, PPP1R37, OVCA2, CDC42BPG, DIP2B, VPS37A, TOMM22, PRIMPOL, RNF224, NECAP2, DDX46,
KCNH1, OCRL, EIF3G, SLC9A8, CREM, MAN2B2, ZDHHC8BP, ANKRD6, TMC7, HSD17B6, FAM47E-STBD1, SNX3, MIR4515, HAUS7, B3GLCT, LPGAT1, APBB2, MS4A15, TCAM1P, SCAF8, ZNF814, CRISPLD1, CYB561D1, WBP2, MRPL34,
PINK1, TBCA, SLC16A14, ERMN, MPP2, ALG3, VPS37D, YDJC, CCDC6, MOB1B, TMEM272, GPRC5A, TBX1, THAP2, RAI1, TEX261, FAM199X, IL12A, TMEM65, TCHP, STEAP2, AADAT, CHMP5, ALOXE3, TAF1C,
GSTP1, SPSB4, USP4, GRK2, FBXO34, GTF2F1, RGPD5, ANKRD39, KDELR1, ISG20, TFAM, TMEM184A, KCNJ6, RPL22L1, TCERG1, SH3PXD2A, FRG1, ADGRG3, TLR1, NCKIPSD, SRRT, LRRTM3, AGFG1, SVIL, MKNK2,
ATP6V1D, CLDN6, BCAS4, ZNF560, GPRIN1, ZNF746, TXNRD1, SLC61A1, ENTREP3, MIR23A, DDX20, IRAG1-AS1, HM13, ZNF674, IBA57, KY, APOBEC3C, PLOD3, INTS1, C2CD4A, ZNF384, TARS2, JUP, PPARD, MATCAP2,
SVIP, ELMOD2, TRIM23, SLC16A9, EEF2K, SLC31A2, DEF6, CNTN5, NSG2, CLGN, BMPR1B, CHD1L, MIR197, PBLD, TOMM40L, API5, RAB32, KIF22, CCND1, BRAT1, MKS1, DYNLL1, ADAM32, CSK, LMBR1L,
KCNJ11, PHF19, CSPP1, POLR3E, CBLN2, PLCB3, TRMT10B, SGCZ, CDKN2B-AS1, EID2, PIK3IP1, MDC1, ARHGAP22, SLC9C1, ZNF697, FAM43A, TTC33, RASEF, RINT1, SLC2A11, MIR22, NABP2, TMEM208, GNAS, RAB2B,
PRSS12, ELOVL7, MDP1, ZNF783, ZEB2, RUSC2, PPA2, CGRRF1, EML3, SIPA1, PLAGL2, TMX1, PCDHA1, ZNF268, H3C7, NAPB, SDC1, RIOK1, FGFBP2, GALNT16, PRMT7, SEC14L1, TIPARP-AS1, FGD6, PCDHA8,
ELL3, UNC13B, PPIF, MIR1915, PTGS2, STEAP1, AFMID, METAP1, TAFA2, ATMIN, ZNF114, TTBK2, TAFA4, RPL10L, FLT3LG, CCDC83, PIR, NPPC, STXBP3, TEF, CLCN3, C1S, PIERCE2, RND3, TGFB1,
ZNF219, FAM133B, GATB, NSMCE1, ULBP1, FXYD7, XPO5, ELAVL4, RRP1, AARS2, SLC6A17, TOX4, PCNA, PCDHGB7, HBQ1, TMOD4, POLE3, NOL9, POLR2C, ZNF180, RTN4R, SLC25A45, N4BP2L2, P2RX4, PRKAG1,
TMEM120A, TMEM116, CT45A6, ADPRS, SLC48A1, VPS25, SLC60A2, PHTF2, FASTKD5, TM2D3, TMT1B, TRAPPC3, TRAPPC6A, CDS2, CRIPT, CPNE1, RGMB, SLC35E2B, MTMR9, TMEM51, SLC39A14, MIR4705, ZNF638, CRBN, SNORD1C,
ZNHIT6, SPOCK3, RUFY2, NEURL3, RAB14, ARHGEF16, MIR99AHG, PRR14, SOAT1, GRPR, PDCD11, SLC30A5, ZNF670-ZNF695, MAP2K1, LETMD1, SLC25A38, NFU1, RP9, UQCRC1, N4BP2, PLCXD2, AMDHD1, RPS15, UTP23, CCDC69,
TPTE2P6, SEMA3G, ABCA15P, POFUT1, LINC02389, TRAM1L1, ERMP1, CEMIP2, EIF2B4, TP53I11, HAPLN2, TMEM106C, EEF1AKMT2, FBXL7, NDUFAB1, TPR, SLC39A1, TSPAN6, ITGB3, SMTNL2, PCDHGA11, ALDH5A1, AP4B1, BEND3, BCL7C,
RHOC, SNHG20, SCN3A, SNORD116-9, PPP1R3D, MAP7, CNPY2, ANKRD63, MIR138-1, STAU2, MTDH, VPS8, COXFA4L2, PLCB2, SPAST, MELTF, PRKAB2, LSM4, ATP6V0E2, MED17, UBQLN4, DHRS13, FSD1L, TRIM61, PPIB,
FGFR4, ANKRD2, UBL7, EXOSC6, RBPJL, FAM225A, CCZ1, PCDHGA4, HGF, NUS1, SLC36A1, ARL8B, CEP135, ECD, ZSCAN21, ZNF354A, CCR1, DHX34, SIRT7, CORO1C, MUS81, EHD2, REXO2, ANP32B, ZNF266,
ZNF576, NCEH1, HACL1, ABHD5, BOD1L1, MTARC1, OSGEPL1, AKR1B1, FAM149B1, IFI35, CEP20, P4HA1, ZRANB2, MESTIT1, GRAMD1C, ARF6, DDX21, PPME1, EPRS1, MIR449C, ANO6, ARVCF, BRWD1, TDRD7, TMEM134,
ZC4H2, RUBCN, FBXO6, MIR145, PDS5A, RAPGEF3, ZC3H14, METTL2B, PCDH15, GALNT4, STK4, BBS5, CARM1, SLC35B4, TUFM, ZDHHC6, BDH2, ABCD4, ST3GAL5, YKT6, DIABLO, PHAX, GUCY1A1, SMPD2, KREMEN2,
ZNF491, PCDHB4, SUPT7L, YTHDC2, MARS1, HTT-AS, NOM1, KCTD18, EPOR, EPB41L4A-AS1, TMEM179B, ZC3H12C, ROMO1, FAN1, AURKAIP1, ZNF346, UNC5B, EXD1, HTR1E, PSMB7, NCOA4, NOL7, SLC25A22, ZNF761, GRIN3B,
HIVEP3, COQ10B, DPP8, CIAO3, SLC5A10, TUBGCP5, RPIA, MFGE8, BAIAP2L1, GULP1, PSD3, CUX1, INPP5E, PSMA3, TSSK3, TTC5, GLTP, ZNF75A, TAMM41, POLR3A, SNHG11, ENDOG, DTD1, OR2L13, AMIGO3,
CT62, TMEM221, PLPP6, PCDHAC1, NME1, OAT, NR4A3, RERG, IARS1, LZIC, IMP4, RSF1, SLC27A2, SLC25A18, NDUFB7, MYC, CCSER1, IL6R, SYN1, MAPT, MCM10, YJU2, PPP4R3B, CDCA8, RFFL,
ARPC3, MARCHF5, ZNF607, COMMD8, SCO1, PPP1R3B, RPLP0, SLIT3, KCNC1, EOMES, NFASC, BICRA, ZNF25, RPL36A, ETS2, BTBD18, ARL4A, TLCD1, SNORD116-3, REPS1, MAPK1IP1L, XTBD1, PSMB4, ZNF771, SLC7A6OS,
CCDC149, SRGAP1, CALR3, MIR1322, PYGO2, PDS5B, GMPS, MMP10, ENOSF1, ACOT11, TMTC4, TGM2, TRPC4AP, SLC9A4, ANKRD20A5P, C1RL, HINT3, PTPN18, ULK3, FKBP3, BCL2L1, PDGFRL, TRA2B, ARSK, TNS1,
LRRC4C, EDAR, LIX1, ARV1, NAAA, BTBD17, CADM1, TSPAN16, TEX22, POLR1F, NFKBIA, ZFP64, H4C9, MIF4GD, EPHB1, NEXMIF, CELF1, CERS5, SPATS2, ILF2, CCNL2, ZNF627, NBN, MRGPRF, DAZAP2,
RAB11A, SNRK, MYBBP1A, FBXO9, IFI27L2, SCRN2, PIH1D2, QRFP, KRIT1, DCUN1D4, NCKAP1, SPTSSB, FAM162A, SYCE3, MCL1
